Relations of Homo sapiens EPSTI1 in MSigDB transcription factor motif sets, through Pathway Commons

EPSTI1 has its expression controlled by IRF7; STAT1; STAT2.